Organism: Homo sapiens
Source: ChEA3 tissue library, pancreas
Content: genes co-expressed with the factor in samples of this tissue

Co-expressed genes (300):
TXNIP, INPP4B, RASA1, NEK7, UBE2H, TXNDC16, MAML2, FUT8, PLEKHA2, ARAP2, RAC2, BCAT1, NET1, FCHO2, SYTL3, L3MBTL3, ARHGDIB, MPP7, SNX6, GFI1, TTC9, SPTLC2, GBP2, CNOT6L, TMOD3,
IRAK3, FAM3C2P, RAB8B, SRGAP2D, TMEM154, SETD3, UBXN7, STK39, DTX3L, AQP2, GPSM3, GUCY2EP, CAB39, CLIC5, AC090094.1, PCMTD1, ARHGAP18, ELF1, VAV1, SYNRG, AC084219.2, CH17-431G21.1, PIK3CG, RCOR1, TXK,
FRYL, DIAPH1, PLAAT4, RIOK3, KLF3, ALDH1A3, CGNL1, KLF12, PRKCH, LITAF, NCOA3, PPP2R5C, ITPRID2, TAB3, MEOX1, MBTD1, NMI, GSDMC, RTP4, RASA2, ADAM9, MORC3, USP32, PHKB, ERBIN,
CREB1, CCNG2, NUP50, NAB1, CYRIA, LEPR, RHBDD1, WDR49, ZNF185, PRKCQ, TMEM71, IGHE, FCHSD2, TRAPPC6B, AC013264.1, PIP4K2A, NCF2, DAPP1, MBNL3, ATF7IP, TCP11L2, ACER2, NSFP1, EPB41, MAPK14,
NUDT4B, NUDT4P2, GIMAP8, RPL23AP42, ST8SIA6, NFE2, SP1, PIK3CA, SKAP2, FLI1, OXR1, KAT6A, DOCK9, MBNL1, EZR, MAN1A2, RBL2, DTHD1, CARD6, AL034550.1, EVI2B, MBOAT2, CEACAM3, BANK1, JAK2,
EPS15, CD48, ELK4, ELOVL7, GPR87, TEC, SELL, WDR44, LRBA, PLEK, NIN, MPZL2, AKT3, MEOX2, LTA4H, SLCO4C1, SAMD9, CD38, TFEC, MAL2, CXCR1, TRIM34, SH2D1B, GAPT, UBE2Q2,
LRCH1, PTPRJ, CDYL2, ATG16L1, EVI2A, EMB, FAM13B, AIF1, STRN3, MAP3K1, CAMK4, BCL2, EPSTI1, ESRP1, ADGRF1, IRAG2, TAGAP, IRF2, NPEPPS, RP11-206L10.8, CASP1, MKRN1, RABGAP1, APBB1IP, MBOAT1,
NUMB, TLR4, CYTIP, DENND1B, KLRB1, CD244, SLFN5, GABRP, GIMAP7, RP11-1396O13.15, LY86, MIER1, PICALM, PLAAT2, SCEL, SDR42E1P4, SDR42E1P3, FYB1, PPM1A, TASOR, S100A9, P2RY10, MNDA, LCP2, PAGE2B,
LRRK2, STRN, TIPE2, XXBAC-BPG181B23.6, CDK14, BTN3A3, GBP3, BACH1, STX6, IKZF1, VAPB, C21orf91, BTK, STK17B, GZMA, AGO4, BTLA, GIMAP6, RAB8A, IRF8, CX3CR1, USP25, CLEC12A, AL078584.1, LCP1,
SMARCA5, RP11-717K11.2, HCLS1, RP11-64D22.5, DDX60L, CRYBG1, VWA8, TSC22D3, PTPN22, NSD3, C11orf21, ANXA3, FGFBP2, GIMAP4, C1orf115, GPR174, ARHGAP25, DOCK2, C19orf38, FLACC1, CFHR3, BIVM-ERCC5, ENDOD1, BBOF1, GIMAP2,
FCGR3B, VTI1B, CALHM6, ATP8B4, MYCT1, NCF1B, STAP1, MOB3C, TRAT1, XXBAC-BCX360G3.2, XXBAC-BPG554J19.2, TXLNB, BIN2, NKG7, HBA2, RALB, SPOPL, AL109923.1, ANO2, VIPAS39, IPCEF1, MACC1, BMP2K, NCOA4, HDAC9,
GRHL2, CYBB, GAB1, COPG2, ADGRE1, CMPK1, SLC25A37, SAMSN1, BTNL10P, CD52, GABPA, TNFSF8, GMFG, RAB37, UBR2, FGL2, CTNND1, TKTL1, CD86, PLAC8, PRKCB, PACSIN2, PTPRA, RASSF2, CEACAM21

Transcription factor: IKZF2 (IKAROS family zinc finger 2)
